Organism: Danio rerio
Source: Gene Ontology annotations
Aspect: biological process
Evidence codes: IDA direct assay; IGI genetic interaction; IMP mutant phenotype

Genes annotated directly (3):
- apela (apelin receptor early endogenous ligand): acts upstream of or within, IDA PMID:24407481; IGI with apln, ZFIN:ZDB-GENO-140611-4 PMID:24407481 | involved in, IMP PMID:24407481
- apln (apelin): acts upstream of or within, IGI with ZFIN:ZDB-GENO-140611-4 PMID:24407481
- mapkap1 (MAPK associated protein 1): acts upstream of or within, IMP PMID:25710382

Further genes annotated to more specific terms (1):
- cdh1 (cadherin 1, type 1, E-cadherin (epithelial))

GO term: cell migration involved in mesendoderm migration
The orderly movement of epithelial cells from one site to another that contributes to the migration of mesendodermal tissue.
Identifier: GO:0090134
Parent terms: is a cell migration involved in gastrulation; part of mesendoderm migration
Child terms with annotated genes: establishment of cell polarity involved in mesendodermal cell migration (1)
